Organism: Mus musculus
Source: Rat Genome Database disease ontology annotations
Evidence codes: IAGP association of genotype and phenotype; ISO sequence orthology

Genes annotated directly (234):
- Cacna1e: ISO from ClinVar PMID:25741868
- Dync2h1: ISO from ClinVar PMID:22499340
- Nfib: ISO from ClinVar PMID:25741868
- Cacna1c: ISO from ClinVar PMID:25741868
- Colq (collagen like tail subunit of asymmetric acetylcholinesterase): ISO from ClinVar PMID:10665486
- Ppp2r5d: ISO from ClinVar PMID:25741868
- Ep300: ISO from ClinVar PMID:25741868
- Fbn1: ISO from ClinVar PMID:10874320; ISO PMID:24833718
- Ighmbp2: ISO from ClinVar PMID:23566544
- Alg1: ISO from ClinVar PMID:17576681
- Adamts2: ISO from ClinVar PMID:25741868
- Gdf3: ISO from ClinVar PMID:25741868
- Map2k2: ISO from ClinVar PMID:17366577
- Rps6ka3: ISO from ClinVar PMID:25741868
- Ubr5: ISO from ClinVar PMID:25741868
- Col12a1: ISO from ClinVar PMID:28492532
- Kmt2d: ISO from ClinVar PMID:28492532
- Ahdc1: ISO from ClinVar PMID:24791903
- Insr (insulin receptor): ISO from ClinVar PMID:25741868
- Cep290: ISO from ClinVar PMID:25741868
- Adnp: ISO from ClinVar PMID:25741868
- Sos1: ISO from ClinVar PMID:17143285
- Obsl1: ISO from ClinVar PMID:19481195
- Ltbp2: ISO from ClinVar PMID:25741868
- Dok7: ISO from ClinVar PMID:16794080
- Sin3a: ISO from ClinVar PMID:25741868
- Myo15a: ISO from ClinVar PMID:24033266
- Grin2b: ISO from ClinVar PMID:25741868
- Wdr44 (WD repeat domain 44): ISO from ClinVar PMID:25741868
- Myh7: ISO from ClinVar PMID:17576681
- Plcg1: ISO from ClinVar PMID:25741868
- Polr3a: ISO from ClinVar PMID:25741868
- Foxg1: ISO from ClinVar PMID:25741868
- Scaf4 (SR-related CTD-associated factor 4): ISO from ClinVar PMID:25741868
- Pdha1: ISO from ClinVar PMID:25741868
- Kdm3b: ISO from ClinVar PMID:25741868
- Ddx3x: ISO from ClinVar PMID:25741868
- Galns: ISO from ClinVar PMID:16287098
- Nono: ISO from ClinVar PMID:25741868
- Sacs: ISO from ClinVar PMID:25741868
- Col6a1 (collagen, type VI, alpha 1): ISO from ClinVar PMID:25741868
- Tgfbr2: ISO from ClinVar PMID:18781618
- Jag1: ISO from ClinVar PMID:25741868
- Cdh23: ISO from ClinVar PMID:28492532
- Dysf: ISO from ClinVar PMID:11468312
- Rogdi: ISO from ClinVar PMID:22424600
- Stxbp1: ISO from ClinVar PMID:25741868
- Cbs: ISO from ClinVar PMID:10363126
- Cacna1a: ISO from ClinVar PMID:17576681
- Tcf4: ISO from ClinVar PMID:25741868
- Pqbp1: ISO from ClinVar PMID:21267006
- Tenm4: ISO from ClinVar PMID:25741868
- Dyrk1a (dual-specificity tyrosine phosphorylation regulated kinase 1a): ISO from ClinVar PMID:25741868
- Slc2a10 (solute carrier family 2 (facilitated glucose transporter), member 10): ISO from ClinVar PMID:17935213
- Unc80: ISO from ClinVar PMID:28492532
- Ccnd2: ISO from ClinVar PMID:25741868
- Selenon: ISO from ClinVar PMID:12192640
- Bicd2: ISO from ClinVar PMID:25741868
- Cul4b: ISO from ClinVar PMID:10978355
- Slc9a6: ISO from ClinVar PMID:25741868
- Pura: ISO from ClinVar PMID:25741868
- Lrp2: ISO from ClinVar PMID:25741868
- Col11a2: ISO from ClinVar PMID:25633957
- Sox9: ISO from ClinVar PMID:25741868
- Mfn2: ISO from ClinVar PMID:16762064
- Pogz: ISO from ClinVar PMID:25741868
- Amer1: ISO from ClinVar PMID:25741868
- Med12: ISO from ClinVar PMID:25741868
- Arid1b: ISO from ClinVar PMID:17576681
- Lins1 (lines homolog 1): ISO from ClinVar PMID:28492532
- Ogt: ISO from ClinVar PMID:25741868
- Zfp335: ISO from ClinVar PMID:25741868
- Myh11: ISO from ClinVar PMID:25741868
- Ecel1: ISO from ClinVar PMID:23236030
- Yars2: ISO from ClinVar PMID:25638461
- Csmd1: ISO from ClinVar PMID:25741868
- Emc1: ISO from ClinVar PMID:25741868
- Pde6a: ISO from ClinVar PMID:22128245
- Grin2a: ISO from ClinVar PMID:26467025
- Col5a1: ISO from ClinVar PMID:25741868
- Itpr1: ISO from ClinVar PMID:10664581
- Zfp469: ISO from ClinVar PMID:25741868
- Syt1: ISO from ClinVar PMID:15456828
- Huwe1: ISO from ClinVar PMID:25741868
- Upf3b: ISO from ClinVar PMID:16199547
- Osgep: ISO from ClinVar PMID:25741868
- Atp8a2: ISO from ClinVar PMID:25741868
- Grin1 (glutamate receptor, ionotropic, NMDA1 (zeta 1)): ISO from ClinVar PMID:25741868
- Slc25a4: ISO from ClinVar PMID:25741868
- Ehmt1 (euchromatic histone methyltransferase 1): ISO from ClinVar PMID:15805155
- Gnb1l: ISO from ClinVar PMID:22095694
- Pdcd10: ISO from ClinVar PMID:15543491
- Utp20: ISO from ClinVar PMID:25741868
- Asxl1 (ASXL transcriptional regulator 1): ISO from ClinVar PMID:16412590
- Ryr1: ISO from ClinVar PMID:15731587
- Trps1: ISO from ClinVar PMID:11112658
- Pex6: ISO from ClinVar PMID:15542397
- Mre11a: ISO from ClinVar PMID:23080121
- Kcnq2: ISO from ClinVar PMID:12742592
- Col5a2: ISO from ClinVar PMID:17576681
- Poc5: ISO from ClinVar PMID:25642776
- Tbcd (tubulin-specific chaperone d): ISO from ClinVar PMID:25741868
- Hars1: ISO from ClinVar PMID:25741868
- Dennd5b (DENN domain containing 5B): ISO from ClinVar PMID:25741868
- Ttn: ISO from ClinVar PMID:17576681
- Phip: ISO from ClinVar PMID:25741868
- Lama2: ISO from ClinVar PMID:18700894
- Smarcal1: ISO from ClinVar PMID:11799392
- Pmp22 (peripheral myelin protein 22): ISO from ClinVar PMID:10078969
- Gm25541: ISO from ClinVar PMID:25741868
- Gabrb2: ISO from ClinVar PMID:25741868
- Tubb2b: ISO from ClinVar PMID:23001566
- Pkd1: ISO from ClinVar PMID:25741868
- Tmco1: ISO from ClinVar PMID:25741868
- Mecp2: ISO from ClinVar PMID:10767337
- Col2a1: ISO from ClinVar PMID:16752401
- Snap25: ISO from ClinVar PMID:25741868
- Fn1 (fibronectin 1): ISO from ClinVar PMID:25741868
- Sqstm1: ISO from ClinVar PMID:24042580
- Lrp5: ISO from ClinVar PMID:25741868
- Dnase1l3 (deoxyribonuclease 1-like 3): ISO from ClinVar PMID:25741868
- Man1b1: ISO from ClinVar PMID:24566669
- Pls3: ISO from ClinVar PMID:25741868
- Myo18b: ISO from ClinVar PMID:25741868
- Ugp2: ISO from ClinVar PMID:25741868
- Zic2: ISO from ClinVar PMID:11285244
- Kcnt1: ISO from ClinVar PMID:25741868
- Fgfr3: IAGP from MouseDO
- Dhtkd1: ISO from ClinVar PMID:25741868
- Bmper (BMP-binding endothelial regulator): ISO from ClinVar PMID:25741868
- Pycr1: ISO from ClinVar PMID:19576563
- Gbe1: ISO from ClinVar PMID:25741868
- Asxl3: ISO from ClinVar PMID:25741868
- Pdgfrb: ISO from ClinVar PMID:25741868
- Dlg4: ISO from ClinVar PMID:25741868
- Adamts17: ISO from ClinVar PMID:25741868
- Sh3tc2 (SH3 domain and tetratricopeptide repeats 2): ISO from ClinVar PMID:14574644
- Kif1b: ISO from ClinVar PMID:25741868
- Scn1a: ISO from ClinVar PMID:17347258
- Kras: ISO from ClinVar PMID:20147967
- Myh3: ISO from ClinVar PMID:17576681
- Scn2a: ISO from ClinVar PMID:12620097
- mt-Nd1: ISO from ClinVar PMID:23246842
- Pla2g6 (phospholipase A2, group VI): ISO from ClinVar PMID:19138334
- Nadsyn1: ISO from ClinVar PMID:25741868
- Rnaseh2b: ISO from ClinVar PMID:16845400
- Ptch1: ISO from ClinVar PMID:25741868
- Kif1a: ISO from ClinVar PMID:25265257
- Flvcr1: ISO from ClinVar PMID:21070897
- Ctsk (cathepsin K): ISO from ClinVar PMID:10074491
- Rac1 (Rac family small GTPase 1): ISO from ClinVar PMID:25741868
- Ptpn11: ISO from ClinVar PMID:11992261
- Tspear: ISO from ClinVar PMID:24033266
- Pomt1: ISO from ClinVar PMID:17878207
- Larp7: ISO from ClinVar PMID:25741868
- Tubb3: ISO from ClinVar PMID:18414213
- Mettl23: ISO from ClinVar PMID:24501276
- Chrng: ISO from ClinVar PMID:16826520
- Cacna1d: ISO from ClinVar PMID:28492532
- Fbn2: ISO from ClinVar PMID:17576681; ISO PMID:24833718
- Mipep: ISO from ClinVar PMID:25741868
- Kcna1: ISO from ClinVar PMID:23349320
- Nsd1: ISO from ClinVar PMID:12464997
- Myt1l: ISO from ClinVar PMID:25741868
- Pcdh19: ISO from ClinVar PMID:25741868
- Ifih1: ISO from ClinVar PMID:25620204
- Piezo2: ISO from ClinVar PMID:25741868
- Mmp1b: ISO PMID:21554726
- Gli3: ISO from ClinVar PMID:20672375
- Dll3: ISO from CTD PMID:17849441
- Stx1b: ISO from ClinVar PMID:25741868
- Nhs: ISO from ClinVar PMID:14564667
- Tgfb3: ISO from ClinVar PMID:25741868
- Fxr1: ISO from ClinVar PMID:25741868
- Plod1: ISO from ClinVar PMID:10874315
- Morc2a (microrchidia 2A): ISO from ClinVar PMID:25741868
- Hace1: ISO from ClinVar PMID:26424145
- Xylt2: ISO from ClinVar PMID:26027496
- Elp1: ISO PMID:11097445
- Sptbn1: ISO from ClinVar PMID:25741868
- Gars1: ISO from ClinVar PMID:25741868
- Alms1: ISO from ClinVar PMID:25741868
- Cyc1: ISO from ClinVar PMID:28492532
- Nalcn (sodium leak channel, non-selective): ISO from ClinVar PMID:25683120
- Rpl13: ISO from ClinVar PMID:23956136
- Klhl40: ISO from ClinVar PMID:25741868
- Mark2: ISO from ClinVar PMID:25741868
- Nf1: ISO from ClinVar PMID:10712197
- Gnas: ISO from ClinVar PMID:25741868
- Auts2 (autism susceptibility candidate 2): ISO from ClinVar PMID:25741868
- Trio: ISO from ClinVar PMID:25741868
- Gabrb3: ISO from ClinVar PMID:23934111
- Atm: ISO from ClinVar PMID:11889466
- Trpv4: ISO from ClinVar PMID:15152081
- Spop (speckle-type BTB/POZ protein): ISO from ClinVar PMID:25741868
- Abcd4: ISO from ClinVar PMID:25741868
- Ngly1: ISO from ClinVar PMID:24651605
- Mmp1a: ISO PMID:21554726
- Lmna: ISO from ClinVar PMID:25741868
- Trp63: ISO from ClinVar PMID:10535733
- Satb2: ISO from ClinVar PMID:25533962
- Dync1h1: ISO from ClinVar PMID:25741868
- Col1a1: ISO from ClinVar PMID:25741868
- Alkbh8: ISO from ClinVar PMID:25741868
- Camta1: ISO from ClinVar PMID:25741868
- Glmn: ISO from ClinVar PMID:25741868
- Tubb4a (tubulin, beta 4A class IVA): ISO from ClinVar PMID:22791712
- Ntrk1: ISO from ClinVar PMID:10861667
- Lonp1: ISO from ClinVar PMID:25741868
- Tcf20: ISO from ClinVar PMID:25741868
- Efemp1: ISO from ClinVar PMID:25741868
- Ppp2r5c: ISO from ClinVar PMID:25741868
- Loxhd1: ISO from ClinVar PMID:24033266
- Dnah11: ISO from ClinVar PMID:25741868
- Cask: ISO from ClinVar PMID:18414213
- Mapkbp1: ISO from ClinVar PMID:25741868
- Tbx6 (T-box 6): ISO from ClinVar PMID:25564734
- Ids: ISO from ClinVar PMID:25741868
- Dmd: ISO from ClinVar PMID:11524473
- Zbtb47: ISO from ClinVar PMID:25741868
- Cdk13: ISO from ClinVar PMID:25741868
- Arf3: ISO from ClinVar PMID:25741868
- Chd7: ISO from ClinVar PMID:16400610
- Sptbn4: ISO from ClinVar PMID:28540413
- Tbx2: ISO from ClinVar PMID:25741868
- Tapt1: ISO from ClinVar PMID:25741868
- Magel2 (MAGE family member L2): ISO from ClinVar PMID:25473036
- Scn8a: ISO from ClinVar PMID:25741868
- Setd5: ISO from ClinVar PMID:25741868
- Qars1 (glutaminyl-tRNA synthetase 1): ISO from ClinVar PMID:24656866
- Crebbp: ISO from ClinVar PMID:25741868
- Cav1: ISO from ClinVar PMID:25741868
- Tph1: ISO PMID:18794762
- Notch1: ISO from CTD PMID:17849441

Genes annotated directly: ISO from ClinVar (26):
- Smarce1 (SWI/SNF related BAF chromatin remodeling complex subunit E1)
- Eftud2 (elongation factor Tu GTP binding domain containing 2)
- Dpf2 (double PHD fingers 2)
- Stt3a (STT3, subunit of the oligosaccharyltransferase complex, homolog A (S. cerevisiae))
- Slc17a5 (solute carrier family 17 (anion/sugar transporter), member 5)
- Hecw2 (HECT, C2 and WW domain containing E3 ubiquitin protein ligase 2)
- Pcnt (pericentrin (kendrin))
- Tgfbr1 (transforming growth factor, beta receptor I)
- Slc35a2 (solute carrier family 35 (UDP-galactose transporter), member A2)
- Adar (adenosine deaminase, RNA-specific)
- Ankrd11 (ankyrin repeat domain 11)
- Il1rapl1 (interleukin 1 receptor accessory protein-like 1)
- Csnk2b (casein kinase 2, beta polypeptide)
- Coq8b (coenzyme Q8B)
- Stat3 (signal transducer and activator of transcription 3)
- Usp9x (ubiquitin specific peptidase 9, X chromosome)
- Traf7 (TNF receptor-associated factor 7)
- Camk2b (calcium/calmodulin-dependent protein kinase II, beta)
- Depdc5 (DEP domain containing 5)
- Bdp1 (B double prime 1, subunit of RNA polymerase III transcription initiation factor IIIB)
- Kmt5b (lysine methyltransferase 5B)
- Gfap (glial fibrillary acidic protein)
- Champ1 (chromosome alignment maintaining phosphoprotein 1)
- Frmpd4 (FERM and PDZ domain containing 4)
- Slc6a1 (solute carrier family 6 (neurotransmitter transporter, GABA), member 1)
- Kif5b (kinesin family member 5B)

Shown not to apply (1):
- Tph1 : no association, ISO PMID:21192222; ISO PMID:21308753

Further genes annotated to more specific terms (48):
- Med13l (mediator complex subunit 13-like)
- Zfp407 (zinc finger protein 407)
- Ar (androgen receptor)
- Hoxd11 (homeobox D11)
- Pgap3 (post-GPI attachment to proteins 3)
- Mbtps1 (membrane-bound transcription factor peptidase, site 1)
- Acta1 (actin alpha 1, skeletal muscle)
- Actb (actin, beta)
- Elac2 (elaC ribonuclease Z 2)
- Ap4s1 (adaptor-related protein complex AP-4, sigma 1)
- Vps13b (vacuolar protein sorting 13B)
- Atp1a3 (ATPase, Na+/K+ transporting, alpha 3 polypeptide)
- Deaf1 (DEAF1, transcription factor)
- Ext2 (exostosin glycosyltransferase 2)
- Adgrg6 (adhesion G protein-coupled receptor G6)
- Col1a2 (collagen, type I, alpha 2)
- Hoxc10 (homeobox C10)
- Greb1l (growth regulation by estrogen in breast cancer-like)
- Runx3 (runt related transcription factor 3)
- Kif7 (kinesin family member 7)
- Pax7 (paired box 7)
- Nbas (neuroblastoma amplified sequence)
- Arvcf (armadillo repeat gene deleted in velocardiofacial syndrome)
- Celsr2 (cadherin, EGF LAG seven-pass G-type receptor 2)
- Robo3 (roundabout guidance receptor 3)
- Rin2 (Ras and Rab interactor 2)
- Slc10a7 (solute carrier family 10 (sodium/bile acid cotransporter family), member 7)
- Mapk7 (mitogen-activated protein kinase 7)
- Fndc1 (fibronectin type III domain containing 1)
- Ercc6 (excision repair cross-complementing rodent repair deficiency, complementation group 6)
- Dhrs3 (dehydrogenase/reductase 3)
- Hmgcs1 (3-hydroxy-3-methylglutaryl-Coenzyme A synthase 1)
- Hoxa11 (homeobox A11)
- Fkbp14 (FK506 binding protein 14)
- Dcc (DCC netrin 1 receptor)
- Prmt5 (protein arginine N-methyltransferase 5)
- Pdzd4 (PDZ domain containing 4)
- Flnb (filamin, beta)
- Aspm (abnormal spindle microtubule assembly)
- L1cam (L1 cell adhesion molecule)
- Prdm13 (PR domain containing 13)
- H1f4 (H1.4 linker histone, cluster member)
- Slc22a5 (solute carrier family 22 (organic cation transporter), member 5)
- Hoxd10 (homeobox D10)
- Gpd1 (glycerol-3-phosphate dehydrogenase 1 (soluble))
- Slc6a9 (solute carrier family 6 (neurotransmitter transporter, glycine), member 9)
- Sgsh (N-sulfoglucosamine sulfohydrolase (sulfamidase))
- Arid1a (AT-rich interaction domain 1A)

Disease: scoliosis
A bone structure disease characterized by an appreciable lateral deviation in the normally straight vertical line of the spine.
Identifier: DOID:0060249
Synonyms: scolioses
Parent terms: is a bone structure disease; is a Spinal Curvatures
Child terms with annotated genes: idiopathic scoliosis (14); craniosynostosis-scoliosis syndrome (1); congenital myopathy 19 (1); spondylocarpotarsal synostosis syndrome (2); rigid spine muscular dystrophy 1 (6); parastremmatic dwarfism (1); Short Stature, Amelogenesis Imperfecta, and Skeletal Dysplasia with Scoliosis (1); Tsukahara Syndrome (1); Macrocephaly, Alopecia, Cutis Laxa, and Scoliosis (1); CEREBELLAR DYSFUNCTION, IMPAIRED INTELLECTUAL DEVELOPMENT, AND HYPOGONADOTROPIC HYPOGONADISM (1); Familial Horizontal Gaze Palsy with Progressive Scoliosis (2); Kyphoscoliosis (37); SEIZURES, SCOLIOSIS, AND MACROCEPHALY SYNDROME (1)
